# TG(20:3(5Z,8Z,11Z)/22:6(4Z,7Z,10Z,13Z,16Z,19Z)/20:3(5Z,8Z,11Z))

Organism: Homo sapiens
Source: Harmonizome dataset HMDB Metabolites of Enzymes
Set type: metabolite
Association: protein-metabolite associations by manual literature curation
Measurement: association by literature curation

Genes (34):
APOA1, APOA4, APOA5, APOB, APOC3, APOE, CD36, CEL, CES1, CETP, CPT1A, CPT1B, CPT2, DGAT1, DGAT2, LIPA, LIPC, LIPE, LIPF, LIPG, LPL, MGLL, MOGAT1, MOGAT2, MOGAT3,
MTTP, P4HB, PLB1, PNLIP, PNLIPRP1, PNLIPRP2, PNPLA3, PNPLA4, SLC27A1

Link: http://www.hmdb.ca/metabolites/HMDB51373
